# medium-chain fatty acyl-CoA oxidase activity

Organism: Rattus norvegicus
Source: Gene Ontology annotations
Aspect: molecular function
Evidence codes: IEA electronic annotation

Catalysis of the reaction: a medium-chain 2,3-saturated fatty acyl-CoA + O2 = a medium-chain (2E)-enoyl-CoA + H2O2.

Genes annotated directly (3):
- Acox2 (acyl-CoA oxidase 2): enables, IEA
- Acox3 (acyl-CoA oxidase 3, pristanoyl): enables, IEA
- Acox1 (acyl-CoA oxidase 1): enables, IEA

Identifier: GO:0120523
Parent terms: is a acyl-CoA oxidase activity
